Organism: Aspergillus nidulans FGSC A4
Source: Gene Ontology annotations
Aspect: biological process
Evidence codes: IBA biological aspect of ancestor; IEA electronic annotation

Genes annotated directly (2):
- ANIA_08866 (D-3-phosphoglycerate dehydrogenase): involved in, IEA
- ANIA_10298 (O-phospho-L-serine:2-oxoglutarate transaminase): involved in, IBA; IEA

GO term: L-serine biosynthetic process
The chemical reactions and pathways resulting in the formation of L-serine.
Identifier: GO:0006564
Synonyms: L-serine anabolism; L-serine biosynthesis; L-serine formation; L-serine synthesis
Parent terms: is a L-serine metabolic process; is a serine family amino acid biosynthetic process; is a proteinogenic amino acid biosynthetic process
